Gene set: chitin biosynthetic process (GO:0006031)
Species: Drosophila melanogaster
Database: FlyEnrichr library GO Biological Process GeneRIF Predicted zscore
Set type: genes predicted for the term from their co-expression with genes already linked to it

Genes (129):
- Gfat1 (Glutamine:fructose-6-phosphate aminotransferase 1)
- ec (echinus)
- obst-A (obstructor-A)
- 18w (18 wheeler)
- Dll (Distal-less)
- Wnt5 (Wnt oncogene analog 5)
- hid (head involution defective)
- fz2 (frizzled 2)
- hth (homothorax)
- sas (stranded at second)
- B-H1 (BarH1)
- eya (eyes absent)
- sn (singed)
- en (engrailed)
- Sema2b (Semaphorin 2b)
- drm (drumstick)
- dpp (decapentaplegic)
- numb (numb)
- ihog (interference hedgehog)
- wit (wishful thinking)
- Cirl (Calcium-independent receptor for alpha-latrotoxin)
- grh (grainy head)
- Act5C (Actin 5C)
- wg (wingless)
- tnc (tenectin)
- Nrx-IV (Neurexin IV)
- dlp (dally-like)
- rst (roughest)
- Fas3 (Fasciclin 3)
- noc (no ocelli)
- Inx3 (Innexin 3)
- ds (dachsous)
- Nrg (Neuroglian)
- Gli (Gliotactin)
- qsm (quasimodo)
- Edg84A (Ecdysone-dependent gene 84A)
- Lrt (Leucine-rich tendon-specific protein)
- LamC (Lamin C)
- drl (derailed)
- ato (atonal)
- dally (division abnormally delayed)
- uif (uninflatable)
- sano (serrano)
- emc (extra macrochaetae)
- GEFmeso (Guanine nucleotide exchange factor in mesoderm)
- PlexB (Plexin B)
- ci (cubitus interruptus)
- Hsp27 (Heat shock protein 27)
- wnd (wallenda)
- rols (rolling pebbles)
- vari (varicose)
- sdk (sidekick)
- H15 (H15)
- crb (crumbs)
- GNBP3 (Gram-negative bacteria binding protein 3)
- esn (espinas)
- serp (serpentine)
- N (Notch)
- stan (starry night)
- ab (abrupt)
- Dredd (Death related ced-3/Nedd2-like caspase)
- mew (multiple edematous wings)
- exp (expansion)
- ft (fat)
- salr (spalt-related)
- Inx2 (Innexin 2)
- sinu (sinuous)
- mth (methuselah)
- CBP (sarcoplasmic calcium-binding protein)
- gukh (GUK-holder)
- tsl (torso-like)
- rn (rotund)
- ed (echinoid)
- fj (four-jointed)
- Ptp10D (Protein tyrosine phosphatase 10D)
- shf (shifted)
- grn (grain)
- kkv (krotzkopf verkehrt)
- mthl5 (methuselah-like 5)
- mav (maverick)
- eyg (eyegone)
- nub (nubbin)
- shg (shotgun)
- Cad99C (Cadherin 99C)
- spz3 (spatzle 3)
- modSP (modular serine protease)
- dac (dachshund)
- vvl (ventral veins lacking)
- trn (tartan)
- Dad (Daughters against dpp)
- Cad96Ca (Cadherin 96Ca)
- CG17919 (uncharacterized protein)
- Tollo (tollo)
- mirr (mirror)
- Eogt (EGF-domain O-GlcNAc transferase)
- hh (hedgehog)
- bowl (brother of odd with entrails limited)
- pk (prickle)
- so (sine oculis)
- GILT1 (Gamma-interferon-inducible lysosomal thiol reductase 1)
- fw (furrowed)
- Ser (Serrate)
- heph (hephaestus)
- Kank (kank)
- knk (knickkopf)
- hbs (hibris)
- ogre (optic ganglion reduced)
- B-H2 (BarH2)
- Ance (Angiotensin converting enzyme)
- tkv (thickveins)
- nkd (naked cuticle)
- Zip89B (Zinc/iron regulated transporter-related protein 89B)
- Dlish (Dachs ligand with SH3s)
- magu (magu)
- elB (elbow B)
- lbl (ladybird late)
- PKD (Protein Kinase D)
- Nep2 (Neprilysin 2)
- zip (zipper)
- Egfr (Epidermal growth factor receptor)
- fng (fringe)
- bou (boudin)
- vg (vestigial)
- Toll-7 (Toll-7)
- ara (araucan)
- ss (spineless)
- br (broad)
- salm (spalt major)
- klar (klarsicht)
